Disease: Grand Mal Status Epilepticus
Species: Homo sapiens
Database: DisGeNET, curated associations
UMLS: C0311335
Class: Disease or Syndrome

Associated genes (67):
- ANK3 (ankyrin 3): score 0.30; CTD; 1 papers
- AQP4 (aquaporin 4): score 0.30; CTD; 1 papers
- ATP2A2 (ATPase sarcoplasmic/endoplasmic reticulum Ca2+ transporting 2): score 0.30; CTD; 1 papers
- BDNF (brain derived neurotrophic factor): score 0.30; CTD; 2 papers
- CASP1 (caspase 1): score 0.30; CTD; 1 papers
- CASP3 (caspase 3): score 0.30; CTD; 2 papers
- CASP8 (caspase 8): score 0.30; CTD; 1 papers
- CAT (catalase): score 0.30; CTD; 4 papers
- CD40 (CD40 molecule): score 0.30; CTD; 1 papers
- CDH2 (cadherin 2): score 0.30; CTD; 1 papers
- CCR3 (C-C motif chemokine receptor 3): score 0.30; CTD; 1 papers
- CCR7 (C-C motif chemokine receptor 7): score 0.30; CTD; 1 papers
- CCR8 (C-C motif chemokine receptor 8): score 0.30; CTD; 1 papers
- ABCC2 (ATP binding cassette subfamily C member 2): score 0.30; CTD; 1 papers
- CNR1 (cannabinoid receptor 1): score 0.30; CTD; 1 papers
- CRH (corticotropin releasing hormone): score 0.30; CTD; 1 papers
- DMD (dystrophin): score 0.30; CTD; 1 papers
- EIF2S1 (eukaryotic translation initiation factor 2 subunit alpha): score 0.30; CTD; 1 papers
- EPO (erythropoietin): score 0.30; CTD; 2 papers
- PTK2B (protein tyrosine kinase 2 beta): score 0.30; CTD; 1 papers
- FOS (Fos proto-oncogene, AP-1 transcription factor subunit): score 0.30; CTD; 4 papers
- GAP43 (growth associated protein 43): score 0.30; CTD; 1 papers
- GDNF (glial cell derived neurotrophic factor): score 0.30; CTD; 2 papers
- CCR10 (C-C motif chemokine receptor 10): score 0.30; CTD; 1 papers
- GRIA2 (glutamate ionotropic receptor AMPA type subunit 2): score 0.30; CTD; 1 papers
- GRM1 (glutamate metabotropic receptor 1): score 0.30; CTD; 2 papers
- GRM5 (glutamate metabotropic receptor 5): score 0.30; CTD; 2 papers
- HMOX1 (heme oxygenase 1): score 0.30; CTD; 1 papers
- HSPB1 (heat shock protein family B (small) member 1): score 0.30; CTD; 1 papers
- IL1RN (interleukin 1 receptor antagonist): score 0.30; CTD; 1 papers
- JUN (Jun proto-oncogene, AP-1 transcription factor subunit): score 0.30; CTD; 1 papers
- JUNB (JunB proto-oncogene, AP-1 transcription factor subunit): score 0.30; CTD; 1 papers
- JUND (JunD proto-oncogene, AP-1 transcription factor subunit): score 0.30; CTD; 1 papers
- KCNMA1 (potassium calcium-activated channel subfamily M alpha 1): score 0.30; CTD; 1 papers
- LAMP2 (lysosome associated membrane protein 2): score 0.30; CTD; 1 papers
- MEF2C (myocyte enhancer factor 2C): score 0.30; CTD; 1 papers
- NGF (nerve growth factor): score 0.30; CTD; 2 papers
- NOS1 (nitric oxide synthase 1): score 0.30; CTD; 1 papers
- NOS2 (nitric oxide synthase 2): score 0.30; CTD; 1 papers
- NTF3 (neurotrophin 3): score 0.30; CTD; 1 papers
- NTRK2 (neurotrophic receptor tyrosine kinase 2): score 0.30; CTD; 2 papers
- NTRK3 (neurotrophic receptor tyrosine kinase 3): score 0.30; CTD; 1 papers
- EIF2AK2 (eukaryotic translation initiation factor 2 alpha kinase 2): score 0.30; CTD; 1 papers
- PTGS2 (prostaglandin-endoperoxide synthase 2): score 0.30; CTD; 1 papers
- RET (ret proto-oncogene): score 0.30; CTD; 1 papers
- SCN8A (sodium voltage-gated channel alpha subunit 8): score 0.30; CTD; 1 papers
- CCL2 (C-C motif chemokine ligand 2): score 0.30; CTD; 2 papers
- CCL3 (C-C motif chemokine ligand 3): score 0.30; CTD; 1 papers
- SLC8A1 (solute carrier family 8 member A1): score 0.30; CTD; 1 papers
- SLC8A3 (solute carrier family 8 member A3): score 0.30; CTD; 1 papers
- SNTA1 (syntrophin alpha 1): score 0.30; CTD; 1 papers
- SRC (SRC proto-oncogene, non-receptor tyrosine kinase): score 0.30; CTD; 1 papers
- SSTR1 (somatostatin receptor 1): score 0.30; CTD; 1 papers
- SSTR2 (somatostatin receptor 2): score 0.30; CTD; 1 papers
- SSTR3 (somatostatin receptor 3): score 0.30; CTD; 1 papers
- SSTR4 (somatostatin receptor 4): score 0.30; CTD; 1 papers
- SSTR5 (somatostatin receptor 5): score 0.30; CTD; 1 papers
- TNF (tumor necrosis factor): score 0.30; CTD; 1 papers
- VEGFA (vascular endothelial growth factor A): score 0.30; CTD; 1 papers
- PDXK (pyridoxal kinase): score 0.30; CTD; 1 papers
- KCNK5 (potassium two pore domain channel subfamily K member 5): score 0.30; CTD; 1 papers
- BECN1 (beclin 1): score 0.30; CTD; 1 papers
- EIF2AK3 (eukaryotic translation initiation factor 2 alpha kinase 3): score 0.30; CTD; 1 papers
- CCR9 (C-C motif chemokine receptor 9): score 0.30; CTD; 1 papers
- PNPO (pyridoxamine 5'-phosphate oxidase): score 0.30; CTD; 1 papers
- SLC12A5 (solute carrier family 12 member 5): score 0.30; CTD; 1 papers
- CCR2 (C-C motif chemokine receptor 2): score 0.30; CTD; 2 papers
